Organism: Candida albicans SC5314
Source: Gene Ontology annotations
Aspect: molecular function
Evidence codes: IBA biological aspect of ancestor

Genes annotated directly (1):
- MET1: enables, IBA

GO term: uroporphyrin-III C-methyltransferase activity
Catalysis of the reaction: uroporphyrinogen III + 2 S-adenosyl-L-methionine = precorrin-2 + 2 S-adenosyl-L-homocysteine + H+.
Identifier: GO:0004851
Parent terms: is a C-methyltransferase activity; is a S-adenosylmethionine-dependent methyltransferase activity
